# female meiotic nuclear division (GO:0007143)

Organism: Homo sapiens
Source: miEAA, GO Annotations indirect mature

microRNAs (99):
- hsa-miR-301b-3p
- hsa-miR-219a-1-3p
- hsa-miR-454-3p
- hsa-miR-186-3p
- hsa-miR-519a-3p
- hsa-miR-298
- hsa-miR-590-5p
- hsa-miR-3666
- hsa-miR-526b-3p
- hsa-miR-576-5p
- hsa-miR-302c-5p
- hsa-miR-4471
- hsa-miR-548f-5p
- hsa-miR-3663-3p
- hsa-miR-6885-3p
- hsa-miR-6822-5p
- hsa-miR-3977
- hsa-miR-4786-5p
- hsa-miR-4642
- hsa-miR-124-3p
- hsa-miR-6809-3p
- hsa-miR-629-3p
- hsa-miR-4433b-3p
- hsa-miR-24-3p
- hsa-miR-20b-5p
- hsa-miR-4715-5p
- hsa-miR-4750-3p
- hsa-miR-106a-5p
- hsa-miR-1468-3p
- hsa-miR-2116-3p
- hsa-miR-3662
- hsa-miR-4528
- hsa-miR-29a-3p
- hsa-miR-19b-3p
- hsa-miR-323a-3p
- hsa-miR-6715b-3p
- hsa-miR-548az-5p
- hsa-miR-130a-3p
- hsa-miR-548aj-5p
- hsa-miR-8059
- hsa-miR-374b-3p
- hsa-miR-103a-2-5p
- hsa-miR-4797-5p
- hsa-miR-20a-5p
- hsa-miR-3143
- hsa-miR-301a-3p
- hsa-miR-150-5p
- hsa-miR-4713-5p
- hsa-miR-624-5p
- hsa-miR-302f
- hsa-miR-769-5p
- hsa-miR-759
- hsa-miR-106b-5p
- hsa-miR-4753-3p
- hsa-miR-183-5p
- hsa-miR-664a-3p
- hsa-miR-4735-5p
- hsa-miR-532-3p
- hsa-miR-7114-3p
- hsa-miR-155-5p
- hsa-miR-519d-3p
- hsa-miR-6504-3p
- hsa-miR-135a-3p
- hsa-miR-1180-5p
- hsa-miR-7848-3p
- hsa-miR-3163
- hsa-miR-9500
- hsa-miR-1236-5p
- hsa-miR-519b-3p
- hsa-miR-19a-3p
- hsa-miR-130b-3p
- hsa-miR-17-5p
- hsa-miR-6501-3p
- hsa-miR-29b-3p
- hsa-miR-4437
- hsa-miR-548g-5p
- hsa-miR-4524a-5p
- hsa-miR-4295
- hsa-miR-571
- hsa-miR-548aw
- hsa-miR-6832-3p
- hsa-miR-181a-5p
- hsa-miR-656-3p
- hsa-miR-5584-5p
- hsa-miR-6844
- hsa-miR-6750-5p
- hsa-miR-5002-3p
- hsa-miR-548x-5p
- hsa-miR-4275
- hsa-miR-8065
- hsa-miR-335-5p
- hsa-miR-6867-3p
- hsa-miR-93-5p
- hsa-miR-4674
- hsa-miR-3923
- hsa-miR-4524b-5p
- hsa-miR-548t-5p
- hsa-miR-519c-3p
- hsa-miR-29c-3p
